Gene list: PMC3194179__F4
Species: Homo sapiens
Database: Harmonizome dataset PFOCR Pathway Figure Associations 2023
Description: Ingenuity Pathway Analysis identified NFKB as the Top Network signaling Hub where the shaded shapes indicate the candidate genes from the present study (Pathway Figure Optical Character Recognition, )
Study: PMC3194179
Link: https://pfocr.wikipathways.org/figures/PMC3194179__F4.html
Set type: pathway

Genes (13):
KCNN2, CTNND2, SPARC, RASGRF2, DAD1, RRAS, MAP2K5, SOX5, KCNQ5, PACRG, OPTN, NOD1, ANKRD1
